leucine binding (GO:0070728)
Mus musculus, miEAA, GO Annotations indirect mature

microRNAs (6):
mmu-miR-1199-5p, mmu-miR-15a-5p, mmu-miR-1958, mmu-miR-433-3p, mmu-miR-758-3p, mmu-miR-7b-5p
